GO term: recombinational interstrand cross-link repair
Species: Schizosaccharomyces pombe
Database: Gene Ontology annotations
Description: Removal of a DNA interstrand crosslink (a covalent attachment of DNA bases on opposite strands of the DNA) and restoration of the DNA by a mechanism that involves the exchange, reciprocal or nonreciprocal, of genetic material between the broken DNA molecule and a homologous DNA region.
Identifier: GO:0036298
Synonyms: recombination-dependent interstrand cross-link repair
Parent terms: is a recombinational repair; is a interstrand cross-link repair
Aspect: biological process
Evidence codes: IGI genetic interaction; IMP mutant phenotype

Genes annotated directly (4):
- fml1 (ATP-dependent 3' to 5' DNA helicase): involved in, IMP PMID:24192486
- rad51 (RecA family recombinase RAD51): involved in, IMP PMID:24192486
- exo5 (mitochondrial single stranded DNA specific 5'-3' exodeoxyribonuclease Exo5.2;single-strand DNA-specific 5'-3' exodeoxyribonuclease Exo5): involved in, IGI with fan1 PMID:31563844
- fan1 (fanconi-associated nuclease 1): involved in, IMP PMID:24192486
